GO term: positive regulation of granzyme B production
Species: Canis lupus familiaris
Database: Gene Ontology annotations
Description: Any process that activates or increases the frequency, rate, or extent of production of granzyme B.
Identifier: GO:0071663
Parent terms: is a positive regulation of production of molecular mediator of immune response; is a regulation of granzyme B production
Regulates: positively regulates granzyme B production
Aspect: biological process
Evidence codes: IEA electronic annotation

Genes annotated directly (1):
- PTPN22 (protein tyrosine phosphatase non-receptor type 22): involved in, IEA
